PMC10247733-41408 2023 863 MOESM2 ESM.pdf-575-ZNF540 ZNF540
Homo sapiens, Enrichr library Rummagene transcription factors

Study: PMC10247733
Set type: gene sets mined from supplementary tables of open-access papers
Resource: https://rummagene.com/

Genes (19):
ZNF579, ZNF267, ZNF569, ZNF551, ZNF580, ZNF836, ZNF841, ZNF562, ZNF575, ZNF574, ZNF558, ZNF607, ZNF670, ZNF566, ZNF561, ZNF266, ZNF121, ZNF557, ZNF541
